# trichostatin A TTD 00011545

Organism: Homo sapiens
Source: Enrichr library DSigDB
Set type: genes related to a drug: targets, kinase assay hits, perturbation signatures and literature links
Resource: http://tanlab.ucdenver.edu/DSigDB/DSigDBv1.0/

Genes (12):
SMN2, CFTR, HDAC2, SIRT2, GBA1, EHMT2, ALDH1A1, HDAC6, HDAC1, ATAD5, SMN1, HDAC7
